regulation of protein-containing complex assembly
Arabidopsis thaliana, Gene Ontology annotations

Any process that modulates the frequency, rate or extent of protein complex assembly.

Identifier: GO:0043254
Parent terms: is a regulation of cellular component biogenesis; is a regulation of cellular component organization
Regulates: regulates protein-containing complex assembly
Child terms with annotated genes: negative regulation of protein-containing complex assembly (12); positive regulation of protein-containing complex assembly (12); regulation of protein polymerization (21); regulation of RNA polymerase II transcription preinitiation complex assembly (7); regulation of proteasome assembly (1)
Aspect: biological process
Evidence codes: IDA direct assay; IEA electronic annotation; IMP mutant phenotype

Genes annotated directly (3):
- CCA1 (circadian clock associated 1): acts upstream of or within, IMP PMID:20007447
- RUP1 (Transducin/WD40 repeat-like superfamily protein): acts upstream of or within, IDA PMID:23277547 | involved in, IEA
- RUP2 (Transducin/WD40 repeat-like superfamily protein): acts upstream of or within, IDA PMID:23277547 | involved in, IEA

Further genes annotated to more specific terms (31):
AFH1, AT1G45000, AT1G64490, AT2G43800, AT3G29185, AT4G06599, AT5G09240, AT5G17410, AT5G42060, AT5G65274, CPA, CPB, CRK, EMB3011, FH19, KELP, KIWI, MAP18, MAP65-1, NEDD1, PCAP1, PIR121, RIC4, ROP1, RPT4A,
SPC98, VAB1, VAB2, VAB3, VLN4, VLN5
